MAPK8IP3
Homo sapiens, miEAA, miRTarBase mature

microRNAs (51):
- hsa-miR-1200
- hsa-miR-1248
- hsa-miR-1295b-3p
- hsa-miR-143-5p
- hsa-miR-15a-3p
- hsa-miR-194-3p
- hsa-miR-2861
- hsa-miR-3064-5p
- hsa-miR-3116
- hsa-miR-3127-3p
- hsa-miR-3180
- hsa-miR-3180-3p
- hsa-miR-3184-5p
- hsa-miR-3196
- hsa-miR-3202
- hsa-miR-320a-3p
- hsa-miR-3652
- hsa-miR-378a-5p
- hsa-miR-3919
- hsa-miR-3960
- hsa-miR-423-5p
- hsa-miR-4430
- hsa-miR-4467
- hsa-miR-4493
- hsa-miR-4505
- hsa-miR-4533
- hsa-miR-4717-5p
- hsa-miR-4778-3p
- hsa-miR-5008-5p
- hsa-miR-504-3p
- hsa-miR-5088-3p
- hsa-miR-5197-3p
- hsa-miR-5580-5p
- hsa-miR-5698
- hsa-miR-5704
- hsa-miR-5787
- hsa-miR-6499-3p
- hsa-miR-6504-5p
- hsa-miR-6720-3p
- hsa-miR-6756-3p
- hsa-miR-6770-5p
- hsa-miR-6777-5p
- hsa-miR-6778-3p
- hsa-miR-6816-5p
- hsa-miR-6825-5p
- hsa-miR-6842-3p
- hsa-miR-6875-3p
- hsa-miR-6889-5p
- hsa-miR-8065
- hsa-miR-8072
- hsa-miR-874-5p
